PRDM10 (PR/SET domain 10)
Homo sapiens, ChEA3 tissue library, hematopoietic

Content: genes co-expressed with the factor in samples of this tissue

Co-expressed genes (300):
RAD51AP1P1, BECN1P2, TMED6, RP11-453D21.1, DUX4L9, TMEM185B, AC009784.4, ISCA1P6, TSPYL5, ATXN7L3B, DUX4L8, GS1-114I9.3, SLC17A5, NCK2, TEX56P, RP11-402J7.2, COX6CP17, NR2E3, YPEL2, GINM1, RP5-994D16.11, C1QTNF3, PRAMEF10, ASCL3, VN1R92P,
IGHVIII-67-2, SPANXN3, USP9YP27, CYCSP8, CT476828.1, CT476828.10, CT476828.12, CT476828.13, CT476828.14, CT476828.16, CT476828.17, CT476828.18, CT476828.19, CT476828.2, CT476828.23, CT476828.24, CT476828.25, CT476828.3, CT476828.4, CT476828.6, CT476828.9, RP11-272G22.1, RP11-93K22.7, AC006133.7, TUBB8P5,
CPXCR1, OR10J7P, OR2M7, PGAM1P9, SLC20A1P1, CST11, RP11-56P9.8, RAB28P3, FSHB, PGCKA1, RP11-7G12.2, DPP3P1, MTHFR, EEF1A1P40, SOX3, PNLIP, MTND4P31, SLC9B1P3, LMAN1L, CA15P2, VN1R34P, RP11-118M12.1, RP13-26D14.2, SSU72L4, RP11-795A2.3,
RP11-305A4.5, AQP12A, OR4D10, ADAM3B, OSTCP2, OR11K2P, TAS2R2, FAM166AP9, MBD3L4, OR1F2P, CNOT11, TRBV25OR9-2, SLC22A7, RP11-852E15.1, H2AB3, C11orf16, ADPRM, CH507-236L23.5, DUX4L20, DUX4L22, DUX4L23, DUX4L24, ORAI2, RP11-81M19.3, DUX4L25,
RP11-275N1.3, HNRNPCP9, C2CD4D, APPL1, CLUHP5, CH507-9B2.9, CAPN3, FAAP100, MTCYBP31, GNA13, DBX2, BCL2L11, RP11-64D22.5, BCRP7, RP11-343C2.7, HMGN2P24, YBX1P5, BCRP4, RP11-144O23.22, PLK5, ZDBF2, MBD3L3, PPATP2, GMPSP1, OR10H3,
HNRNPDLP4, TRIM51DP, HM190170.1, ASPHD2, RP11-445P17.5, RP11-809H16.3, OR4U1P, AQP12B, MTND5P18, RP11-707M1.7, AC007742.3, ELOCP26, RP11-404F10.6, CICP11, HDHD3, SLC36A4, FAM86FP, DNMBP, RPS2P25, NR3C1, CTA-714B7.4, NF1P12, RP11-506H20.2, RP11-62H7.3, SPTLC1P3,
RP11-572M11.2, SCML2P1, TRIM64DP, IFNA13, PCBP3, TEKT4, RP11-748L13.7, REXO2, ZNF519P4, CTD-2355J17.2, OR7E129P, RP11-294C11.3, RP11-424C20.2, SDR9C7, AC138623.1, CLEC9A, AC103563.5, SLC9A8, SNX19, TMEM139, HMGB1P15, RP11-520H14.1, HOXD3, SNRPGP18, C12orf60,
ANHX, EBLN1, ALG5, CSNK1G1, FIG4, TMEM202, HMGCS2, RP11-1252D15.1, ATG5, SPRY1, ZHX1-C8orf76, ELOCP22, ZNRF2, NCBP3, PRSS38, RPL36AP35, TPTE2P5, LETM1P2, TRIP11, RP11-723O4.3, HSPA8P18, RP11-458F8.3, GPR34, ASB14, PABPC1P1,
KARS1P1, EXOC8, SOAT2, MIA, RP11-296O14.1, LRRTM1, MYSM1, AC125238.2, CTC-457E21.5, TSPAN5, OR52K1, VLDLR, LAT2, RP11-395C3.1, SEMA5B, FAM222B, FAM181B, PON2, PAX2, RP11-178L8.1, PABPC1P12, SLC41A1, UCN2, RP11-649E7.8, RNF7,
AC018865.11, OR7E23P, CDY5P, CDY9P, CAB39L, AC009961.2, YPEL3, RP11-557J10.3, MED28P8, DPH3P1, ZNF840P, RPL12P26, SNRK, SIRT6, RP4-609E1.2, HNRNPKP4, RBMX2P5, AC130360.8, ACTR5, RPS4XP10, PSMD8P1, SMLR1, MSRA, MAPK1IP1L, S1PR2,
RP11-55K22.2, RP1-121G13.3, PLEKHB2, TCL1B, TMEM273, HHAT, MUSTN1, SLC22A24, ZXDB, PDXDC1, GAS2, ART4, PTPRD, OR4K14, ANGEL2, WBP1L, RPS15AP32, FAM27D1, AKNA, RPL5P4, RAB11FIP2, AC009022.1, TRBV12-3, ACY1, RP4-801G22.3,
HOMER2P2, NHLH2, ST8SIA4, AC007618.3, RP11-452J6.2, KPNA7, IDH1, RP11-115D7.3, AP000593.5, HAL, SAR1B, RPL12P22, RP11-24C14.1, CTD-3006G17.2, OCSTAMP, CTBP2P1, RP11-8H2.1, FAM166AP5, SMIM14, KCNN1, RP11-624D20.1, RP11-468E2.4, EEF1GP3, RP11-416N13.1, C9orf43
